Organism: Arabidopsis thaliana
Source: Gene Ontology annotations
Aspect: biological process
Evidence codes: IEP expression pattern

Genes annotated directly (1):
- ADH1 (alcohol dehydrogenase 1): involved in, IEP PMID:18441225

GO term: response to estradiol
Any process that results in a change in state or activity of a cell or an organism (in terms of movement, secretion, enzyme production, gene expression, etc.) as a result of stimulus by estradiol, a C18 steroid hormone hydroxylated at C3 and C17 that acts as a potent estrogen.
Identifier: GO:0032355
Synonyms: response to E2 stimulus; response to estradiol stimulus
Parent terms: is a response to lipid; is a response to oxygen-containing compound
